Set: apoptotic signaling pathway
Species: Homo sapiens
Database: Harmonizome dataset GO Biological Process Annotations 2015
Description: A series of molecular signals which triggers the apoptotic death of a cell. The pathway starts with reception of a signal, and ends when the execution phase of apoptosis is triggered. (Gene Ontology, GO_0097190)
Link: http://amigo.geneontology.org/amigo/term/GO:0097190
Set type: biological process

Genes (326):
AATF, ABL1, ABR, ACVR1B, ADAM17, ADORA1, AEN, AIFM1, AKAP13, AKT1, APAF1, APH1A, APH1B, APPL1, ARHGAP4, ARHGEF11, ARHGEF12, ARHGEF16, ARHGEF17, ARHGEF18, ARHGEF2, ARHGEF3, ARHGEF6, ARHGEF7, ARHGEF9,
ARL6IP5, ATF4, ATM, ATP2A1, BAD, BAG3, BAG6, BAK1, BAX, BCL2, BCL2A1, BCL2L1, BCL2L10, BCL2L11, BCL2L2, BCL3, BEX3, BID, BLOC1S2, BMF, BNIP3, BOK, BRCA1, BRCA2, BRSK2,
BTK, CASP10, CASP12, CASP14, CASP2, CASP3, CASP4, CASP7, CASP8, CASP8AP2, CASP9, CAV1, CD24, CD27, CD28, CD38, CD3E, CD5, CD70, CDIP1, CDKN1A, CHAC1, CHEK2, CIB1, CIDEB,
COA8, CRADD, CRH, CRIP1, CUL1, CUL2, CUL3, CUL4A, CUL5, CYCS, CYP1B1, DAB2IP, DAP, DAP3, DAPK1, DAPK3, DAXX, DCC, DDIT3, DDIT4, DDX3X, DDX47, DDX5, DEDD, DEDD2,
DELE1, DIABLO, DIDO1, DNAJC10, DPF2, DYNLL1, DYNLL2, DYRK2, E2F1, E2F2, ECT2, EDA2R, EI24, EIF2AK3, EP300, EPHA2, ERBB3, ERCC6, ERN1, ERN2, ERO1A, ESR2, EYA2, FADD, FAS,
FASLG, FASTK, FGD1, FGD2, FGD3, FGD4, FGFR3, FHIT, FNIP2, FOXO3, G0S2, GABARAP, GPX1, GSK3A, GSK3B, GZMB, HIC1, HINT1, HIP1, HIPK1, HIPK2, HMOX1, HRAS, HTRA2, IER3,
IFI16, IFI27, IFNG, IGF1, IKBKE, IL12A, IL1A, IL1B, IL2, IL33, IL4, IL6R, INHBA, ITGAV, ITGB3BP, ITM2B, ITPR1, ITSN1, JAK2, JMY, KALRN, KITLG, KRT18, KRT8, LAMP1,
LCN2, LGALS12, MAEL, MAGED1, MAP3K5, MAPK8, MBD4, MCF2, MCF2L, MCL1, MELK, MKNK1, MKNK2, MLH1, MLLT11, MOAP1, MSH2, MSH6, MYBBP1A, NBN, NCSTN, NDUFA13, NET1, NF1, NFATC4,
NGEF, NGF, NGFR, NMT1, NUPR1, OBSCN, P2RX4, P2RX7, PARP2, PAWR, PDCD10, PDCD6, PDK1, PDK2, PDPK1, PERP, PGAP2, PHLDA3, PIK3R1, PLEKHG2, PLEKHG5, PMAIP1, PML, POLB, PPARD,
PPM1F, PPP1R13B, PPP3CC, PPP3R1, PRKCA, PRKCD, PRKDC, PRODH, PSEN2, PSENEN, PTGIS, PTH, PYCARD, RAC1, RASGRF2, RIPK1, RIPK3, RNF41, RNF7, ROCK2, RPS27A, RPS27L, RRP8, SART1, SCN2A,
SELENOK, SENP1, SFN, SGPL1, SGPP1, SHH, SHISA5, SIRT1, SIVA1, SMAD3, SMPD2, SNW1, SOD2, SORT1, SOS1, SOS2, SQSTM1, SRGN, SST, SSTR3, ST20, STK11, STK24, STK25, TFDP1,
TFPT, TGFB1, TGFB2, TIAM1, TIAM2, TICAM1, TLR3, TM2D1, TMBIM6, TMEM109, TNF, TNFRSF10A, TNFRSF10B, TNFRSF12A, TNFRSF1A, TNFRSF1B, TNFRSF25, TNFSF10, TOPORS, TP53, TP53BP2, TP63, TP73, TRADD, TRAF2,
TRAF6, TRIB3, TRIO, UACA, UBA52, UBB, UBC, UBE2K, UBE4B, UNC5A, UNC5B, USP28, VAV1, VAV2, VAV3, WWOX, XIAP, XPA, YWHAB, YWHAE, YWHAG, YWHAH, YWHAQ, YWHAZ, ZNF385B,
ZNF622
